Organism: Xenopus laevis
Source: Alliance of Genome Resources disease annotations
Evidence codes: IEA electronic annotation

Associated genes (2):
- cacna1c.L (calcium channel, voltage-dependent, L type, alpha 1C subunit L homeolog): implicated via orthology, IEA based on CACNA1C (Hsa)
- cacna1c.S (calcium channel, voltage-dependent, L type, alpha 1C subunit S homeolog): implicated via orthology, IEA based on CACNA1C (Hsa)

Disease: Timothy syndrome
A syndrome characterized by cardiac, hand/foot, facial, and neurodevelopmental features that has material basis in heterozygous mutation in the CACNA1C gene on chromosome 12p13.33. The two forms are type 1 (classic) and type 2, a rare form that has material basis in mutations in a transcript variant of the CACNA1C gene.
Identifier: DOID:0060173
Synonyms: long QT syndrome with syndactyly; TS
Parent terms: is a autosomal dominant disease; is a syndactyly; is a autistic disorder; is a long QT syndrome
